pontocerebellar hypoplasia type 2E
Homo sapiens, Alliance of Genome Resources disease annotations

A pontocerebellar hypoplasia that is characterized by profoundly impaired intellectual development, progressive microcephaly, spasticity, and early-onset epilepsy that has material basis in compound heterozygous mutation in the VPS53 gene on chromosome 17p13.

Identifier: DOID:0060271
Synonyms: PCH2E
Parent terms: is a autosomal recessive disease; is a pontocerebellar hypoplasia type 2
Evidence codes: IAGP association of genotype and phenotype; IEA electronic annotation

Associated genes (1):
- VPS53 (VPS53 subunit of GARP complex): implicated, IAGP | implicated via orthology, IEA based on VPS53 (Sce)
